# Greig cephalopolysyndactyly syndrome

Organism: Mus musculus
Source: Alliance of Genome Resources disease annotations
Evidence codes: IEA electronic annotation; TAS traceable author statement

An acrocephalosyndactylia that has material basis in mutation in the GLI3 gene which results in abnormal development located in limb, located in head, located in face.

Associated genes (1):
- Gli3 (GLI-Kruppel family member GLI3): implicated, TAS (Gli3<Xt-J>) PMID:8387379 | implicated via orthology, IEA based on GLI3 (Hsa)

Identifier: DOID:14761
Synonyms: cephalopolysyndactyly syndrome; GCPS; Greig cephalopolysyndactyly (GCPS) syndrome; Greig syndrome; polysyndactyly with peculiar skull shape; polysyndactyly with peculiars skull shape
Parent terms: is a autosomal dominant disease; is a acrocephalosyndactylia; is a syndrome
